GO term: RNA endonuclease activity
Species: Rattus norvegicus
Database: Gene Ontology annotations
Description: Catalysis of the cleavage of ester linkages within ribonucleic acid by creating internal breaks.
Identifier: GO:0004521
Synonyms: endoribonuclease activity
Parent terms: is a endonuclease activity; is a RNA nuclease activity
Child terms with annotated genes: ribonuclease MRP activity (2); tRNA-intron lyase activity (2); ribonuclease A activity (3); RNA endonuclease activity producing 5'-phosphomonoesters, hydrolytic mechanism (30); RNA endonuclease activity producing 3'-phosphomonoesters, hydrolytic mechanism (1); ribonuclease T2 activity (1)
Aspect: molecular function
Evidence codes: IBA biological aspect of ancestor; IDA direct assay; IEA electronic annotation; ISO sequence orthology; ISS sequence or structural similarity

Genes annotated directly (16):
- Mblac1 (metallo-beta-lactamase domain containing 1): enables, ISS; IEA; ISO
- Piwil1 (piwi-like RNA-mediated gene silencing 1): enables, IBA; IEA; ISO
- Ago3 (argonaute RISC catalytic component 3): enables, IBA; IEA; ISO
- Ern1 (endoplasmic reticulum to nucleus signaling 1): enables, IEA; IBA; ISO
- Nob1 (NIN1 (RPN12) binding protein 1 homolog): enables, IEA; IBA; ISO
- Slfn9 (schlafen family member 9): enables, IDA PMID:29563550
- Apex1 (apurinic/apyrimidinic endodeoxyribonuclease 1): enables, IDA PMID:19401441
- Ints11 (integrator complex subunit 11): enables, ISS; IBA; ISO
- Ankzf1 (ankyrin repeat and zinc finger peptidyl tRNA hydrolase 1): enables, ISS; ISO
- Tsnax (translin-associated factor X): enables, ISS; IBA; IEA; ISO
- Piwil2 (piwi-like RNA-mediated gene silencing 2): enables, IBA; ISO
- Lactb2 (lactamase, beta 2): enables, ISS; IBA; IEA; ISO
- Zc3h12a (zinc finger CCCH type containing 12A): enables, ISS; IBA; IEA; ISO
- Ago2 (argonaute RISC catalytic component 2): enables, IBA; ISO
- Ern2 (endoplasmic reticulum to nucleus signaling 2): enables, IEA; IBA
- Snd1 (staphylococcal nuclease and tudor domain containing 1): enables, IBA; IEA; ISO

Genes annotated directly: enables, IBA (9):
Swt1, Exog, Piwil4, Ago4, Zc3h12b, AC118772.1, Nynrin, Las1l, Zc3h12d

Genes annotated directly: enables, ISO (5):
Bacc1, Dicer1, Fastkd5, Ppp1r8, Rnasek

Genes annotated directly: enables, IEA; ISO (5):
- Cpsf3 (cleavage and polyadenylation specific factor 3)
- Drosha (drosha ribonuclease III)
- Endou (endonuclease, poly(U)-specific)
- Smg6 (SMG6 nonsense mediated mRNA decay factor)
- Ybey (ybeY metalloendoribonuclease)

Shown not to apply (2):
- Ago1 (argonaute RISC component 1): enables, ISO
- Piwil4 : enables, ISS; ISO

Further genes annotated to more specific terms (33):
- Tsen34 (tRNA splicing endonuclease subunit 34)
- Elac1 (elaC ribonuclease Z 1)
- Pop1 (POP1 ribonuclease P/MRP subunit)
- RNaseP_nuc
- Rnase1 (ribonuclease A family member 1, pancreatic)
- Endov (endonuclease V)
- Mrpl44 (mitochondrial ribosomal protein L44)
- Rida (reactive intermediate imine deaminase A)
- RNase_MRP
- Tsen2 (tRNA splicing endonuclease subunit 2)
- Pop4 (POP4 ribonuclease P/MRP subunit)
- Rnase1l1 (ribonuclease, RNase A family, 1-like 1)
- Rnase1l2 (ribonuclease, RNase A family, 1-like 2)
- Nudt16l2 (nudix hydrolase 16 like 2)
- Pop7 (POP7 ribonuclease P/MRP subunit)
- Nudt16 (nudix hydrolase 16)
- Rpp25 (ribonuclease P/MRP subunit p25)
- Pop5 (POP5 ribonuclease P/MRP subunit)
- Fen1 (flap structure-specific endonuclease 1)
- Rpp14 (ribonuclease P/MRP subunit p14)
- Elac2 (elaC ribonuclease Z 2)
- Rnaseh1 (ribonuclease H1)
- Dbr1 (debranching RNA lariats 1)
- Rpp38 (ribonuclease P/MRP subunit p38)
- Nudt12 (nudix hydrolase 12)
- Pld6 (phospholipase D family, member 6)
- Rnaset2 (ribonuclease T2)
- Prorp (protein only RNase P catalytic subunit)
- Rnaseh2a (ribonuclease H2, subunit A)
- Rpp40 (ribonuclease P/MRP subunit p40)
- Rpp21 (ribonuclease P subunit p21)
- Rpph1 (ribonuclease P RNA component H1)
- Rpp30 (ribonuclease P/MRP subunit p30)
